NIPAL2
Homo sapiens, miEAA, miRTarBase mature

microRNAs (10):
hsa-miR-152-5p, hsa-miR-15a-5p, hsa-miR-16-5p, hsa-miR-23a-5p, hsa-miR-23b-5p, hsa-miR-335-3p, hsa-miR-3686, hsa-miR-4742-3p, hsa-miR-485-3p, hsa-miR-539-3p
